ISL2 (ISL LIM homeobox 2)
Homo sapiens, ChEA3 tissue library, adipose

Content: genes co-expressed with the factor in samples of this tissue

Co-expressed genes (300):
DKK1 GCNT1 SLC12A8 NKX3-2 CPNE7 SRRM3 PDPN CCBE1 TCF21 MELTF SLC2A10 STC2 ROR2 TCEAL3 PTGS1 CLEC11A ADAMTS2 SHC3 RUNX2 MUSK ITPKA PTX3 PTK7 FAM167A ENTPD7
CRLF1 SPATC1L MEIS3 TMEM59L TULP2 HAND2 MFGE8 NR2F1 CDC20P1 IL33R SNAI2 GPR150 COL7A1 IGF2BP2 RAD1 RPS2 LPAR1 TRAM2 RP11-815J4.7 TRNP1 BASP1 OXCT2P1 ULBP1 IL36R PDE1A
GGN ANO7 GUCY2D SPOCK1 PANX2 P4HA2 SMCO3 MMP14 CBS QSOX1 WEE1 LAMA2 MARCHF10 ITPRIP RP11-196G11.1 HS6ST1 PRKCA WIPI1 RP11-495P10.9 FN1 KCNS1 FKBP10 PRR16 CPLANE2 ALDH1L2
PAPSS2 TXNRD1 TSPAN5 B3GNT9 HAGHL CCDC74A ALOX15B CGREF1 RCN3 SCARF2 CHD3 MT2A FAM3C2P EMILIN1 TRPV4 HCN2 ASPHD1 SAP30 JAM3 KDM5B SLC17A9 FBLN1 SLC44A1 SDC4 CPZ
FER1L4 NALCN LAYN PAPPA TPST1 P4HB BARX1 PCDHGA12 MORF4L2 AC226119.4 CRISPLD2 DIRAS2 CLSTN1 RPL29P19 SLC9D1 SLC38A4 MTHFD2 CCDC54 DZIP1 SMIM43 IL20RB PPIC TPM4 KCNK1 TCEAL9
DEPDC7 TNIK CERCAM ANTXR1 KCNIP3 VKORC1 SLC16A3 MTHFD1L PDIA5 EHD3 POPDC3 P3H4 POGLUT2 TGIF1 TLCD3A SHMT2 GOLM1 CCNA1 TTLL6 LAMB1 CTD-2233C11.3 SPON2 C8orf88 BAX IKBIP
EPOP NXN FBLN5 NAV2 SLC38A2 GPR156 COL5A1 CCDC136 EIF4A3 COL3A1 ABC14-864958H18.2 SEC24D FOXL2 NFASC CREB3L1 WNT5A PHC2 NCS1 RP11-397G5.2 SMYD3 STEAP1B GPR63 CCN4 NID1 FKBP11
CHST14 TOX2 RCC1 GARS1 CCDC8 NT5DC2 SLC13A3 NEBL CAMK2N1 CHST7 DLL3 DNAJC1 FAM3C TENT5B VASN LAMA1 KCNE4 CKS2 ZDHHC7 PHETA2 NPM1 SLC35F2 HOXD13 TMED3 SEC14L2
KCTD17 LMAN1 LAMC1 ANO4 WFDC10B TMEFF2 PLOD3 GALNT10 EID3 TPBG SPAG4 RAB34 YAP1P1 TMEM240 PCDHGB5 APOBEC3F MMP2 SBSN DEPTOR MYDGF NNMT ANKRD34A CHEK1 MRC2 PRAF2
CKAP4 COLGALT1 STT3A PRKD1 RP11-452K12.6 MTFR2 TIPE3 RPL22L1 GABRA5 GATA6 RPS6KA2 MARVELD1 SOX15 ALDH18A1 P3H3 RPL23AP93 SCRN1 GJA3 GPX8 CALU HOXA13 RPSA KCNS2 FGF7 IFI27L2
MIF GSR SLC35B2 TMEM39A HTR1B SH3PXD2B METRN ADAM9 OPN3 PAPPA2 COL1A2 RAI14 C1R LRRC42 IRAK1 SERPINH1 COPS8 SNX32 SUGCT LRRTM3 MFSD2B SH3BP4 OR10Y1P MYPN OLFML3
ABCC1 ARNT2 SLC38A1 STXBP6 ARSJ SLC45A1 ARL4D OSTC AC138744.2 FHL3 CTHRC1 NTNG2 RPS2P5 MINAR1 IL1R1 KCNJ12 PFKM POFUT2 ARL9 TFAP2E HAUS6P3 P4HA3 PYCR1 CHCHD4P5 ELK1
